Organism: Homo sapiens
Source: Probes & Drugs

Targets (4):
- ALDH1A1 (aldehyde dehydrogenase 1 family member A1): biochemical pActivity 4.75
- HPGD (15-hydroxyprostaglandin dehydrogenase): biochemical pActivity 4.8
- PHKA2 (phosphorylase kinase regulatory subunit alpha 2): biochemical pActivity 5.45
- RORC (RAR related orphan receptor C): biochemical pActivity 5.1

Compound: PD234024
